Pleural Diseases
Homo sapiens, DisGeNET, curated associations

UMLS: C0032226
Class: Disease or Syndrome

Associated genes (10):
- MSLN (mesothelin): score 0.31; CTD; 1 papers
- CXCR3 (C-X-C motif chemokine receptor 3): score 0.30; CTD; 1 papers
- TNC (tenascin C): score 0.30; CTD; 1 papers
- IFNG (interferon gamma): score 0.30; CTD; 1 papers
- IL4 (interleukin 4): score 0.30; CTD; 1 papers
- IL6 (interleukin 6): score 0.30; CTD; 1 papers
- CCL2 (C-C motif chemokine ligand 2): score 0.30; CTD; 1 papers
- TGFB1 (transforming growth factor beta 1): score 0.30; CTD; 1 papers
- TIMP2 (TIMP metallopeptidase inhibitor 2): score 0.30; CTD; 1 papers
- CARD8 (caspase recruitment domain family member 8): score 0.30; CTD; 1 papers
